Organism: Sus scrofa
Source: Gene Ontology annotations
Aspect: biological process
Evidence codes: IEA electronic annotation; ISS sequence or structural similarity

Genes annotated directly (1):
- IRF1 (interferon regulatory factor 1): involved in, ISS; IEA

Further genes annotated to more specific terms (4):
- CCDC134 (coiled-coil domain containing 134)
- SMAD6 (SMAD family member 6)
- SMURF2 (SMAD specific E3 ubiquitin protein ligase 2)
- TGFB1 (transforming growth factor beta 1)

GO term: regulation of MyD88-dependent toll-like receptor signaling pathway
Any process that modulates the frequency, rate, or extent of MyD88-dependent toll-like receptor signaling pathway.
Identifier: GO:0034124
Synonyms: regulation ofMyD88-dependent TLR signaling pathway; regulation ofMyD88-dependent toll-like receptor signalling pathway
Parent terms: is a regulation of toll-like receptor signaling pathway
Regulates: regulates MyD88-dependent toll-like receptor signaling pathway
Child terms with annotated genes: negative regulation of MyD88-dependent toll-like receptor signaling pathway (3); positive regulation of MyD88-dependent toll-like receptor signaling pathway (1)
